Compounds and their targets, Probes & Drugs
Organism: Homo sapiens
Each line gives the genes, then the name.

SCN10A (biochemical pActivity 6.64; cellular pActivity 6.64) -> PD191640
SCN10A (biochemical pActivity 6.69); SCN9A (biochemical pActivity 7.19) -> PD190034
SCN10A (biochemical pActivity 6.72; cellular pActivity 6.72) -> PD190459
SCN10A (biochemical pActivity 6.74) -> PD190013
SCN10A (biochemical pActivity 6.75); SCN9A (biochemical pActivity 6.08; cellular pActivity 6.08) -> PD189616
SCN10A (biochemical pActivity 6.82; cellular pActivity 6.82); SCN2A (biochemical pActivity 6.0) -> PD190007
SCN10A (biochemical pActivity 6.83); SCN9A (biochemical pActivity 7.34) -> PD190046
SCN10A (biochemical pActivity 6.85); SCN2A (biochemical pActivity 4.74) -> PD189988
SCN10A (biochemical pActivity 6.89; cellular pActivity 6.89) -> PD191707
SCN10A (biochemical pActivity 6.97; cellular pActivity 6.97) -> PD191697
SCN10A (biochemical pActivity 6.9; cellular pActivity 6.9) -> PD190786
SCN10A (biochemical pActivity 7.0) -> PD189992
SCN10A (biochemical pActivity 7.02; cellular pActivity 7.02) -> PD192370
SCN10A (biochemical pActivity 7.06); SCN2A (biochemical pActivity 5.8) -> PD190016
SCN10A (biochemical pActivity 7.19) -> PD189998
SCN10A (biochemical pActivity 7.19; cellular pActivity 7.19) -> PD192392
SCN10A (biochemical pActivity 7.2) -> PD229911
SCN10A (biochemical pActivity 7.23; cellular pActivity 7.23) -> PD191638
SCN10A (biochemical pActivity 7.29) -> PD190003
SCN10A (biochemical pActivity 7.35; cellular pActivity 7.35) -> PD191644
SCN10A (biochemical pActivity 7.37; cellular pActivity 7.37) -> PD191711
SCN10A (biochemical pActivity 7.37; cellular pActivity 7.37) -> PD192330
SCN10A (biochemical pActivity 7.43; cellular pActivity 7.43) -> PD190018
SCN10A (biochemical pActivity 7.51; cellular pActivity 7.51) -> PD191709
SCN10A (biochemical pActivity 7.57; cellular pActivity 7.57) -> PD189990
SCN10A (biochemical pActivity 7.57; cellular pActivity 7.68) -> PD190014
SCN10A (biochemical pActivity 7.59) -> PD189986
SCN10A (biochemical pActivity 7.62; cellular pActivity 7.62) -> PD190522
SCN10A (biochemical pActivity 7.64); KCNH2 (biochemical pActivity 4.8) -> PD189978
SCN10A (biochemical pActivity 7.66); SCN2A (biochemical pActivity 5.72) -> N-benzyl-5-(4-chlorophenyl)nicotinamide
SCN10A (biochemical pActivity 7.74; cellular pActivity 7.75) -> PD190520
SCN10A (biochemical pActivity 7.82; cellular pActivity 7.82) -> PF-06305591
SCN10A (biochemical pActivity 7.96; cellular pActivity 7.98) -> PD190517
SCN10A (biochemical pActivity 8.0); SCN2A (biochemical pActivity 6.92) -> PD189999
SCN10A (biochemical pActivity 8.05) -> PD189987
SCN10A (biochemical pActivity 8.1) -> PD189995
SCN10A (biochemical pActivity 8.4); SCN2A (biochemical pActivity 5.92) -> PD186781
SCN10A (biochemical pActivity 8.7) -> PD190002
SCN10A (biochemical pActivity 8.7; cellular pActivity 8.7) -> PD192366
SCN10A (blocker; biochemical pActivity 4.94); SCN9A (blocker; biochemical pActivity 5.15); SCN11A (blocker; biochemical pActivity 5.17) -> DSP-2230
